Organism: Homo sapiens
Source: Harmonizome dataset GO Biological Process Annotations 2015
Set type: biological process

Genes (9):
CRB2 KCNJ1 KCNQ1 NDUFS6 NXN POGLUT1 SLITRK5 SP2 WDPCP

Set: cardiovascular system development
The process whose specific outcome is the progression of the cardiovascular system over time, from its formation to the mature structure. The cardiovascular system is the anatomical system that has as its parts the heart and blood vessels. (Gene Ontology, GO_0072358)
Link: http://amigo.geneontology.org/amigo/term/GO:0072358
